# Ohdo syndrome, SBBYS variant

Organism: Homo sapiens
Source: DISEASES (Jensen lab), knowledge channel; confidence from 1 to 5

A Ohdo syndrome that is characterized by blepharophimosis, ptosis and intellectual disability and that has material basis in heterozygous mutation in the KAT6B gene on chromosome 10q22.

Genes annotated directly (1):
- KAT6B (lysine acetyltransferase 6B): confidence 5, MedlinePlus

Identifier: DOID:0060290
Synonyms: blepharophimosis and mental retardation syndrome, Say-Barber-Biesecker-Young-Simpson type; blepharophimosis-intellectual deficit syndrome, Say-Barber-Biesecker-Young-Simpson type; blepharophimosis - intellectual disability syndrome; blepharophimosis-intellectual disability syndrome, SBBYS type; mental retardation-unusual facies-hypothyroidism; Ohdo Syndrome, Say-Barber-Biesecker Variant
Parent terms: is a congenital hypothyroidism; is a Ohdo syndrome; is a Facies; is a Joint Instability
